Gene set: regulation of intracellular transport (GO:0032386)
Species: Drosophila melanogaster
Database: FlyEnrichr library GO Biological Process 2018
Set type: genes annotated to a Gene Ontology biological process

Genes (11):
sp3, Rcc1, wash, klar, Arl1, CG4960, Slh, wls, gish, Rint1, crb
